Organism: Caenorhabditis elegans
Source: WormEnrichr library Phenotypes WormBase 2018
Set type: genes associated with a phenotype

Genes (49):
- mog-4 (putative pre-mRNA-splicing factor ATP-dependent RNA helicase mog-4)
- prp-17 (Pre-mRNA-processing factor 17)
- let-544
- atx-2 (Ataxin-2 homolog;Sm domain-containing protein)
- sel-10 (F-box/WD repeat-containing protein sel-10)
- D2045.5 (non-specific serine/threonine protein kinase)
- rnp-6 (Poly(U)-binding-splicing factor rnp-6)
- pas-5 (Proteasome subunit alpha type-5)
- fbf-2 (Fem-3 mRNA-binding factor 2)
- Y82E9BR.2 (pseudo)
- F37C12.14 (Ovule protein)
- mog-7 (GCF C-terminal domain-containing protein)
- puf-8 (PUM-HD domain-containing protein)
- gld-3 (Defective in germ line development protein 3)
- rsr-2 (SRRM2 protein homolog rsr-2)
- mdf-2 (HORMA domain-containing protein;Mitotic spindle assembly checkpoint protein MAD2A)
- H20J04.6 (Transmembrane protein 222)
- gld-1 (Female germline-specific tumor suppressor gld-1)
- ife-3 (Eukaryotic translation initiation factor 4E-3)
- mdf-1 (uncharacterized protein)
- Y65B4A.8 (Cytidyltransferase-like domain-containing protein)
- cus-2 (17S U2 SnRNP complex component HTATSF1)
- mtr-4 (mRNA transport homolog 4)
- nos-3 (Nanos-type domain-containing protein)
- uaf-1 (Splicing factor U2AF 65 kDa subunit)
- yju-2 (Splicing factor YJU2)
- ima-3 (Importin subunit alpha-3)
- mog-1 (putative pre-mRNA-splicing factor ATP-dependent RNA helicase mog-1)
- ncbp-2 (Nuclear cap-binding protein subunit 2)
- fbf-1 (Fem-3 mRNA-binding factor 1)
- rnp-8 (RRM domain-containing protein)
- sdc-2 (Sex determination and dosage compensation protein sdc-2)
- pgl-1 (Guanyl-specific ribonuclease pgl-1)
- cacn-1 (Splicing factor Cactin)
- mog-2 (putative U2 small nuclear ribonucleoprotein A')
- cap-2 (F-actin-capping protein subunit beta)
- mog-5 (putative pre-mRNA-splicing factor ATP-dependent RNA helicase mog-5)
- sap-49 (Splicing factor 3B subunit 4)
- mog-3 (Pre-mRNA-splicing factor CWC25 homolog)
- bud-31 (Protein BUD31 homolog)
- K09E4.1 (Protein kinase domain-containing protein)
- rab-18 (Ras-related protein Rab-18)
- ddx-15 (Pre-mRNA-splicing factor ATP-dependent RNA helicase ddx-15;RNA helicase)
- W05B2.3 (pseudo)
- rnp-4 (RNA-binding protein rnp-4)
- mag-1 (Protein mago nashi homolog)
- tra-3 (Calpain-5)
- fem-3 (Sex-determination protein fem-3)
- cyn-4 (Peptidyl-prolyl cis-trans isomerase 4)

Set: masculinization of germline WBPhenotype:0000683
